skeletal system morphogenesis (GO:0048705)
Rattus norvegicus, miEAA, GO Annotations indirect mature

microRNAs (5):
rno-let-7a-5p, rno-miR-18a-5p, rno-miR-29b-3p, rno-miR-34a-3p, rno-miR-503-5p
